Organism: Bos taurus
Source: Gene Ontology annotations
Aspect: molecular function
Evidence codes: IBA biological aspect of ancestor; IEA electronic annotation; ISS sequence or structural similarity

Genes annotated directly (4):
- F2R: enables, IEA; ISS; IBA
- F2RL1: enables, IEA
- F2RL2: enables, IEA
- F2RL3: enables, IEA

GO term: thrombin-activated receptor activity
A G protein-coupled receptor activity that is activated by cleavage by thrombin, which exposes a tethered ligand corresponding to the new N-terminus, which binds to the receptor and activates it.
Identifier: GO:0015057
Synonyms: thrombin receptor activity; thrombin receptor activity, G-protein coupled
Parent terms: is a proteinase-activated receptor activity
